Organism: Mus musculus
Source: Gene Ontology annotations
Aspect: molecular function
Evidence codes: EXP inferred from experiment; IBA biological aspect of ancestor; IEA electronic annotation; ISO sequence orthology; ISS sequence or structural similarity

Genes annotated directly (1):
- Mgat1 (mannoside acetylglucosaminyltransferase 1): enables, EXP PMID:1421759; IEA; ISS; IBA; 1 more

GO term: alpha-1,3-mannosylglycoprotein 2-beta-N-acetylglucosaminyltransferase activity
Catalysis of the reaction: 3-(alpha-D-mannosyl)-beta-D-mannosyl-R + UDP-N-acetyl-alpha-D-glucosamine = 3-(2-[N-acetyl-beta-D-glucosaminyl]-alpha-D-mannosyl)-beta-D-mannosyl-R + H+ + UDP.
Identifier: GO:0003827
Synonyms: alpha-1,3-mannosylglycoprotein beta-1,2-N-acetylglucosaminyltransferase activity
Parent terms: is a acetylglucosaminyltransferase activity; is a catalytic activity, acting on a glycoprotein
